# EHMT2 (euchromatic histone lysine methyltransferase 2) (part 1 of 3)

Organism: Homo sapiens
Source: TFLink, small- and large-scale evidence

Targets (8675):
A1BG, AAAS, AACS, AAGAB, AAK1, AAMDC, AAMP, AANAT, AAR2, AARS1, AARS2, AARSD1, AASDH, AASDHPPT, ABCA2, ABCA3, ABCA6, ABCA7, ABCB1, ABCB10, ABCB4, ABCB6, ABCB8, ABCC10, ABCD3,
ABCD4, ABCE1, ABCF2, ABCF3, ABCG2, ABHD10, ABHD11, ABHD12, ABHD12B, ABHD13, ABHD14A, ABHD14A-ACY1, ABHD14B, ABHD16A, ABHD17B, ABHD17C, ABHD18, ABHD2, ABHD3, ABHD5, ABHD6, ABI2, ABI3BP, ABITRAM, ABL1,
ABL2, ABLIM1, ABR, ABRACL, ABT1, ABTB1, ABTB3, ACAA2, ACAD11, ACAD8, ACAD9, ACADM, ACADVL, ACAP2, ACAP3, ACAT2, ACBD3, ACBD4, ACBD5, ACD, ACE, ACHE, ACO2, ACOD1, ACOT11,
ACOT13, ACOT7, ACOT8, ACOX1, ACOX2, ACOX3, ACP1, ACP2, ACP6, ACSF3, ACSL1, ACSL3, ACSL4, ACSL6, ACSM1, ACSM2B, ACSS1, ACSS2, ACTA1, ACTA2, ACTB, ACTL6B, ACTL8, ACTN2, ACTN3,
ACTR10, ACTR1B, ACTR2, ACTR3B, ACTR3C, ACTR6, ACTR8, ACVR1, ACVRL1, ACY1, ACYP1, ACYP2, ADAM10, ADAM11, ADAM17, ADAM19, ADAM22, ADAM23, ADAM29, ADAM9, ADAMTS1, ADAMTS14, ADAMTS15, ADAMTS17, ADAMTS6,
ADAMTS9, ADAMTSL1, ADAMTSL5, ADAP2, ADAR, ADARB1, ADAT1, ADAT2, ADAT3, ADCK1, ADCK5, ADCY10, ADCY4, ADD1, ADD2, ADD3, ADGRA2, ADGRB2, ADGRB3, ADGRE2, ADGRF1, ADGRF3, ADGRF4, ADGRG2, ADGRG7,
ADGRL2, ADGRV1, ADH1B, ADH5, ADHFE1, ADIPOR1, ADIPOR2, ADK, ADNP, ADO, ADORA2A, ADORA3, ADPGK, ADPRHL1, ADPRS, ADRA1D, ADRB1, ADRM1, ADSL, ADSS2, ADTRP, AEBP2, AEN, AFDN, AFF1,
AFF3, AFF4, AFG1L, AFG3L2, AFMID, AFP, AFTPH, AGA, AGAP1, AGAP3, AGBL3, AGBL5, AGFG1, AGGF1, AGK, AGL, AGMO, AGO1, AGO3, AGPAT1, AGPAT2, AGPAT3, AGPAT5, AGPS, AGR2,
AGRN, AGTRAP, AHCTF1, AHCY, AHCYL1, AHCYL2, AHDC1, AHI1, AHR, AHRR, AHSA1, AHSA2P, AIDA, AIG1, AIMP1, AJAP1, AJUBA, AK1, AK2, AK4, AK5, AK6, AK9, AKAIN1, AKAP1,
AKAP10, AKAP11, AKAP13, AKAP17A, AKAP19, AKAP3, AKAP7, AKAP8L, AKAP9, AKIP1, AKIRIN1, AKNA, AKR1A1, AKR1B1, AKR1D1, AKR7A2, AKT2, AKT3, AKTIP, ALAD, ALAS1, ALB, ALCAM, ALDH18A1, ALDH1A1,
ALDH1A2, ALDH1B1, ALDH3A2, ALDH3B1, ALDH5A1, ALDH9A1, ALDOA, ALG1, ALG10, ALG10B, ALG11, ALG13, ALG2, ALG3, ALG5, ALG6, ALG8, ALKBH2, ALKBH3, ALKBH5, ALOX5, ALOXE3, ALS2, ALYREF, AMACR,
AMBRA1, AMD1, AMDHD1, AMDHD2, AMER3, AMFR, AMMECR1, AMMECR1L, AMN1, AMOTL1, AMOTL2, AMPD2, AMPD3, AMPH, AMY2B, AMZ2, ANAPC10, ANAPC11, ANAPC2, ANAPC5, ANAPC7, ANGEL1, ANGPTL6, ANK1, ANK3,
ANKFY1, ANKH, ANKHD1, ANKHD1-EIF4EBP3, ANKIB1, ANKK1, ANKLE2, ANKMY2, ANKRA2, ANKRD11, ANKRD12, ANKRD13A, ANKRD13C, ANKRD13C-DT, ANKRD16, ANKRD17, ANKRD18A, ANKRD20A4P, ANKRD23, ANKRD24, ANKRD26, ANKRD27, ANKRD28, ANKRD36, ANKRD36B,
ANKRD36C, ANKRD37, ANKRD39, ANKRD40, ANKRD44, ANKRD46, ANKRD50, ANKRD52, ANKRD54, ANKRD55, ANKRD62, ANKRD66, ANKRD9, ANKS3, ANKZF1, ANLN, ANO1, ANO10, ANO2, ANO3, ANP32A, ANP32B, ANP32E, ANTKMT, ANXA2,
ANXA2R, ANXA3, ANXA4, ANXA5, ANXA6, AOC1, AOPEP, AOX1, AP1AR, AP1G1, AP2A2, AP2B1, AP2M1, AP2S1, AP3B1, AP3B2, AP3S1, AP3S2, AP4B1, AP4E1, AP4M1, AP4S1, AP5S1, AP5Z1, APBA1,
APBA3, APBB2, APBB3, APC, APCDD1, APEH, APH1B, APIP, APLF, APLN, APLP1, APOA2, APOL2, APOO, APOOL, APP, APPBP2, APPL1, APPL2, APRT, APTX, AQP11, AQR, ARAF, ARAP1,
ARAP2, ARB2A, ARC, AREL1, ARF3, ARF4, ARF5, ARFGAP1, ARFGAP3, ARFGEF1, ARFGEF2, ARFGEF3, ARHGAP1, ARHGAP12, ARHGAP15, ARHGAP17, ARHGAP18, ARHGAP21, ARHGAP22, ARHGAP24, ARHGAP26, ARHGAP29, ARHGAP32, ARHGAP4, ARHGAP40,
ARHGAP42, ARHGAP44, ARHGAP45, ARHGAP5, ARHGAP6, ARHGDIA, ARHGEF1, ARHGEF10, ARHGEF11, ARHGEF12, ARHGEF17, ARHGEF18, ARHGEF19, ARHGEF25, ARHGEF3, ARHGEF37, ARHGEF7, ARID1A, ARID1B, ARID2, ARID3A, ARID4B, ARID5A, ARID5B, ARIH1,
ARK2C, ARK2N, ARL16, ARL2, ARL2-SNX15, ARL2BP, ARL3, ARL4A, ARL4D, ARL5A, ARL6IP5, ARL6IP6, ARL8B, ARMC10, ARMC5, ARMC7, ARMC8, ARMCX2, ARMCX4, ARMCX5, ARMH1, ARMH3, ARNT, ARPC1A, ARPC2,
ARPC3, ARPC4, ARPC4-TTLL3, ARPC5L, ARPP21, ARRDC1, ARRDC3, ARRDC4, ARSA, ARSB, ARSK, ART4, ARTN, ARV1, ARVCF, ASAH1, ASAH2B, ASAP1, ASAP2, ASB1, ASB13, ASB2, ASB3, ASB5, ASB7,
ASCC2, ASCC3, ASDURF, ASF1A, ASH1L, ASH2L, ASIC1, ASIC3, ASL, ASMTL, ASNS, ASNSD1, ASPH, ASPHD1, ASPHD2, ASPM, ASPSCR1, ASS1, ASTN2, ASXL1, ASXL2, ASXL3, ASZ1, ATAD2, ATAD2B,
ATAD3A, ATAD3B, ATAD5, ATF1, ATF3, ATF5, ATF6, ATF7, ATF7-NPFF, ATF7IP, ATG10, ATG101, ATG12, ATG13, ATG16L1, ATG16L2, ATG2B, ATG3, ATG4C, ATG4D, ATG5, ATG7, ATG9A, ATIC, ATL1,
ATL2, ATL3, ATM, ATN1, ATOSA, ATOSB, ATP11A, ATP11B, ATP13A4, ATP1A3, ATP1B3, ATP23, ATP2A1, ATP2A2, ATP2B4, ATP5F1A, ATP5F1B, ATP5F1D, ATP5IF1, ATP5MC1, ATP5MC2, ATP5MC3, ATP5ME, ATP5MF, ATP5MF-PTCD1,
ATP5PB, ATP5PD, ATP5PF, ATP5PO, ATP6AP1, ATP6AP2, ATP6V0A1, ATP6V0A4, ATP6V0B, ATP6V0C, ATP6V0D1, ATP6V0E1, ATP6V0E2, ATP6V1A, ATP6V1B2, ATP6V1C1, ATP6V1D, ATP6V1G1, ATP6V1G2, ATP6V1G2-DDX39B, ATP6V1H, ATP7A, ATP7B, ATP8A1, ATP8A2,
ATP8B4, ATP9B, ATPAF1, ATPAF2, ATPSCKMT, ATR, ATRAID, ATRIP, ATRX, ATXN1, ATXN1L, ATXN2L, ATXN7, ATXN7L2, ATXN7L3, AUH, AUP1, AURKA, AURKAIP1, AURKB, AURKC, AUTS2, AVPI1, AXDND1, AXIN2,
AXL, AZI2, AZIN1, AZIN2, B3GALNT1, B3GAT1, B3GNT4, B4GALNT1, B4GALNT3, B4GALT1, B4GALT4, B4GALT6, B4GALT7, B4GAT1, B9D1, BACH1, BAD, BAG1, BAG4, BAG5, BAG6, BAHCC1, BAHD1, BAIAP2, BAIAP3,
BANF1, BANP, BAP1, BAP18, BARD1, BARHL1, BASP1, BATF3, BAX, BAZ1B, BAZ2A, BBLN, BBOF1, BBS1, BBS12, BBS2, BBS4, BBS7, BBS9, BBX, BCAN, BCAP29, BCAR1, BCAR3, BCAS2,
BCAS3, BCAS4, BCAT2, BCCIP, BCDIN3D, BCHE, BCKDHA, BCKDHB, BCKDK, BCL11A, BCL2, BCL2L1, BCL2L11, BCL2L13, BCL6, BCL7C, BCL9, BCLAF1, BCO2, BCORL1, BDNF, BDP1, BECN1, BEND3, BEND6,
BET1L, BEX1, BFAR, BFSP1, BGLAP, BHLHE41, BICC1, BICD2, BICDL1, BICRA, BICRAL, BIN1, BIRC2, BIRC5, BIRC6, BLM, BLOC1S1, BLOC1S2, BLOC1S3, BLOC1S6, BLTP1, BLTP3B, BMF, BMI1, BMP2,
BMP7, BMP8A, BMP8B, BMPER, BMPR1A, BMPR1B, BMPR2, BMS1, BNC2, BNIP1, BNIP2, BNIP3L, BOC, BOD1, BOD1L1, BOK, BOLA1, BOLA3, BORA, BORCS7, BORCS7-ASMT, BORCS8, BPGM, BPHL, BPNT2,
BPTF, BRAF, BRAT1, BRCA2, BRD2, BRD3OS, BRD4, BRD8, BRF1, BRF2, BRI3, BRINP1, BRINP2, BRINP3, BRIX1, BRK1, BRME1, BRMS1, BRMS1L, BROX, BRPF1, BRPF3, BRSK1, BRSK2, BSCL2,
BSDC1, BSG, BSX, BTAF1, BTBD19, BTBD3, BTBD9, BTF3, BTG1, BTG3, BTK, BTRC, BUB1, BUB3, BUD13, BUD23, BUD31, BZW2, C10orf143, C11orf24, C11orf68, C11orf71, C11orf91, C11orf98, C12orf43,
C12orf60, C12orf76, C14orf119, C14orf93, C15orf40, C15orf61, C16orf46, C17orf100, C17orf113, C17orf58, C17orf75, C18orf21, C18orf32, C18orf54, C19orf12, C19orf25, C19orf44, C19orf47, C19orf73, C19orf81, C1D, C1GALT1C1L, C1orf159, C1orf167, C1orf174,
C1orf198, C1orf216, C1orf52, C1orf53, C1orf74, C1orf87, C1QL1, C1QTNF6, C1RL, C2, C21orf58, C21orf91, C22orf23, C22orf39, C22orf42, C22orf46P, C2CD2, C2CD2L, C2CD3, C2CD4A, C2CD5, C2orf42, C2orf76, C2orf78, C2orf81,
C2orf92, C3orf38, C4orf33, C4orf36, C5, C5AR1, C5AR2, C5orf15, C5orf24, C5orf63, C6orf120, C6orf52, C6orf62, C8G, C8orf33, C8orf44, C8orf48, C8orf76, C8orf82, C9, C9orf72, C9orf78, C9orf85, CA10, CA11,
CA13, CA2, CA5B, CA8, CAAP1, CAB39, CAB39L, CABCOCO1, CABIN1, CABLES2, CABP1, CABYR, CACHD1, CACNA1A, CACNA1D, CACNA1H, CACNA2D1, CACNA2D2, CACNA2D4, CACNB1, CACNB2, CACNB3, CACNG2, CACTIN, CACUL1,
CACYBP, CADM1, CADM2, CADPS, CAGE1, CALB1, CALCA, CALCOCO1, CALCOCO2, CALD1, CALHM2, CALM1, CALM2, CALM3, CALN1, CALR, CALR3, CALU, CAMK2N1, CAMK2N2, CAMKMT, CAMLG, CAMTA1, CAMTA2, CAND1,
CAND2, CANT1, CANX, CAP1, CAP2, CAPG, CAPN1, CAPN10, CAPN14, CAPN2, CAPN3, CAPN5, CAPN7, CAPN8, CAPNS1, CAPRIN1, CAPRIN2, CAPS2, CAPZA2, CARD19, CARD6, CARD8, CARF, CARHSP1, CARINH,
CARM1, CARMIL1, CARMIL2, CARNS1, CARS1, CARS2, CARTPT, CASC3, CASD1, CASKIN1, CASKIN2, CASP2, CASP6, CASP7, CASP8, CASP9, CASTOR1, CASZ1, CAT, CATSPERB, CATSPERD, CATSPERE, CATSPERT, CBARP, CBFA2T3,
CBL, CBLB, CBLL1, CBLN3, CBR4, CBX1, CBX2, CBX4, CBX5, CBX6, CBX8, CBY1, CC2D1A, CC2D1B, CC2D2B, CCAR1, CCAR2, CCDC102B, CCDC106, CCDC110, CCDC112, CCDC12, CCDC122, CCDC124, CCDC125,
CCDC126, CCDC127, CCDC13, CCDC134, CCDC137, CCDC138, CCDC14, CCDC141, CCDC142, CCDC144A, CCDC146, CCDC15, CCDC157, CCDC159, CCDC163, CCDC167, CCDC169, CCDC171, CCDC174, CCDC175, CCDC178, CCDC18, CCDC180, CCDC181, CCDC186,
CCDC190, CCDC191, CCDC194, CCDC195, CCDC198, CCDC24, CCDC25, CCDC28A, CCDC28A-AS1, CCDC3, CCDC30, CCDC32, CCDC34, CCDC38, CCDC40, CCDC43, CCDC47, CCDC51, CCDC57, CCDC59, CCDC6, CCDC61, CCDC62, CCDC66, CCDC69,
CCDC7, CCDC71, CCDC71L, CCDC74B, CCDC77, CCDC80, CCDC83, CCDC85A, CCDC86, CCDC87, CCDC88A, CCDC9, CCDC90B, CCDC91, CCDC97, CCDC9B, CCL15, CCL15-CCL14, CCL20, CCM2, CCN1, CCN6, CCNB1, CCNB1IP1, CCNB2,
CCNB3, CCNC, CCND1, CCND3, CCNDBP1, CCNE2, CCNG1, CCNH, CCNI, CCNJ, CCNJL, CCNK, CCNL1, CCNL2, CCNT1, CCPG1, CCR10, CCS, CCSER2, CCT2, CCT3, CCT4, CCT5, CCT6A, CCT6B,
CCT7, CCT8, CCZ1B, CD163, CD164, CD164L2, CD1D, CD200R1L, CD24, CD2AP, CD2BP2, CD320, CD33, CD37, CD44, CD46, CD47, CD55, CD58, CD59, CD6, CD72, CD82, CD99L2, CDADC1,
CDC123, CDC14A, CDC14B, CDC16, CDC23, CDC25A, CDC25C, CDC26, CDC27, CDC37, CDC37L1, CDC40, CDC42, CDC42BPA, CDC42BPB, CDC42EP1, CDC42EP3, CDC42EP4, CDC42SE1, CDC45, CDC50A, CDC7, CDC73, CDCA2, CDCA3,
CDCA7, CDCA7L, CDH10, CDH12, CDH15, CDH2, CDH23, CDHR2, CDIP1, CDIPT, CDK10, CDK11A, CDK11B, CDK13, CDK15, CDK16, CDK17, CDK18, CDK19, CDK2AP2, CDK3, CDK4, CDK5, CDK5RAP1, CDK5RAP2,
CDK5RAP3, CDK6, CDK7, CDK8, CDK9, CDKAL1, CDKL3, CDKN1A, CDKN1B, CDKN1C, CDKN2AIP, CDKN2B, CDKN2C, CDKN2D, CDKN3, CDNF, CDON, CDR2, CDS2, CDT1, CDV3, CDYL2, CEACAM1, CEACAM21, CEACAM7,
CEBPA, CEBPD, CECR2, CELF1, CELF2, CELF3, CELF4, CELF6, CELSR2, CELSR3, CEMIP, CEMIP2, CEMP1, CENATAC, CENPA, CENPBD1P, CENPC, CENPH, CENPI, CENPM, CENPN, CENPO, CENPP, CENPQ, CENPS,
CENPS-CORT, CENPT, CENPU, CENPW, CENPX, CEP112, CEP120, CEP126, CEP131, CEP15, CEP162, CEP164, CEP170, CEP19, CEP192, CEP20, CEP250, CEP295, CEP350, CEP41, CEP43, CEP44, CEP55, CEP57L1, CEP70,
CEP72, CEP76, CEP78, CEP83, CEP85, CEP89, CEP95, CERK, CERS4, CERS5, CERT1, CES2, CES3, CETN3, CFAP20, CFAP206, CFAP20DC, CFAP210, CFAP221, CFAP410, CFAP418, CFAP43, CFAP44, CFAP52, CFAP54,
CFAP57, CFAP61, CFAP65, CFAP68, CFAP77, CFAP91, CFAP95, CFAP96, CFAP99, CFB, CFDP1, CFL1, CFLAR, CGGBP1, CHAC1, CHADL, CHAMP1, CHCHD2, CHCHD7, CHCT1, CHD1L, CHD2, CHD5, CHD6, CHD8,
CHD9, CHDH, CHEK1, CHEK2, CHERP, CHFR, CHGA, CHGB, CHI3L2, CHIC2, CHIT1, CHKA, CHKB, CHLSN, CHM, CHML, CHMP1A, CHMP2A, CHMP2B, CHMP3, CHMP4A, CHMP4B, CHMP6, CHMP7, CHN1,
CHN2, CHP1, CHPF, CHPF2, CHPT1, CHRAC1, CHRD, CHRM3, CHRNA4, CHRNA5, CHRNA9, CHRNB1, CHRNB2, CHST11, CHST12, CHST14, CHST15, CHST8, CHST9, CHSY3, CHTF8, CHTOP, CHUK, CHURC1, CHURC1-FNTB,
CIAO1, CIAO2B, CIAO3, CIAPIN1, CIBAR1, CIC, CIDEA, CIDEC, CIITA, CILK1, CIMAP3, CIMIP2C, CIMIP6, CIP2A, CIPC, CIRBP, CIRSR, CISD1, CISD3, CIT, CITED1, CITED2, CIZ1, CKAP2, CKAP2L,
CKAP5, CKLF, CKLF-CMTM1, CKMT2, CLASP1, CLASP2, CLASRP, CLCN3, CLCN6, CLCN7, CLDN12, CLDN4, CLDND1, CLEC12B, CLEC16A, CLEC1A, CLGN, CLIC4, CLINT1, CLIP1, CLK1, CLK2, CLK3, CLMB, CLMP,
CLN3, CLN5, CLN6, CLN8, CLNS1A, CLOCK, CLPB, CLPP, CLPX, CLRN1, CLSTN2, CLTA, CLTC, CLTCL1, CLUH, CLVS1, CLVS2, CLYBL, CMAS, CMC1, CMC2, CMIP, CMSS1, CMTM7, CMTM8,
CMTR1, CMTR2, CNBD2, CNDP2, CNEP1R1, CNGA1, CNGB1, CNIH1, CNIH2, CNIH3, CNKSR1, CNKSR3, CNN2, CNN3, CNNM2, CNNM4, CNOT1, CNOT10, CNOT2, CNOT3, CNOT4, CNOT6, CNOT6L, CNOT8, CNOT9,
CNP, CNPPD1, CNPY1, CNRIP1, CNTD1, CNTLN, CNTN1, CNTNAP1, CNTNAP2, CNTNAP5, CNTRL, CNTROB, COA3, COA4, COA5, COA6, COA7, COA8, COASY, COBLL1, COCH, COG1, COG2, COG3, COG4,
COG5, COG7, COG8, COIL, COL14A1, COL1A1, COL24A1, COL25A1, COL4A5, COL4A6, COL6A1, COL6A2, COL9A1, COL9A3, COLGALT2, COMMD1, COMMD10, COMMD2, COMMD3, COMMD3-BMI1, COMMD4, COMMD5, COMMD6, COMMD9, COMTD1,
COP1, COPB2, COPS2, COPS3, COPS4, COPS5, COPS7A, COPS7B, COPS8, COPS9, COQ10A, COQ10B, COQ2, COQ6, COQ7, COQ8A, COQ8B, COQ9, CORO1A, CORO1B, CORO7, COTL1, COX10, COX11, COX14,
COX15, COX16, COX17, COX18, COX19, COX20, COX4I1, COX5A, COX5B, COX7A1, COX7A2, COX7A2L, COX7C, COXFA4, CPAP, CPB2, CPD, CPE, CPEB2, CPEB3, CPEB4, CPED1, CPLANE1, CPLX1, CPLX2,
CPLX3, CPM, CPNE1, CPNE3, CPNE4, CPOX, CPPED1, CPQ, CPSF1, CPSF2, CPSF3, CPSF4, CPSF6, CPSF7, CPT1C, CPT2, CPVL, CR1L, CRACD, CRACR2A, CRADD, CRAT, CRB1, CRBN, CRCP,
CREB1, CREB3, CREB3L2, CREB5, CREBRF, CREG2, CRELD1, CREM, CRIM1, CRIP2, CRIPT, CRISPLD2, CRK, CRLF1, CRLS1, CRMP1, CRNKL1, CRTAC1, CRTAP, CRTC1, CRTC2, CRTC3, CRY2, CRYAB, CRYBA2,
CRYBG1, CRYZ, CRYZL1, CSAD, CSDE1, CSE1L, CSF2RB, CSGALNACT1, CSKMT, CSMD2, CSNK1A1, CSNK1D, CSNK1E, CSNK1G1, CSNK1G2, CSNK1G3, CSNK2A1, CSNK2A2, CSNK2B, CSPG4, CSPP1, CSRNP2, CSRNP3, CSRP1, CST6,
CSTB, CSTF1, CSTF2, CSTF2T, CSTF3, CSTPP1, CT55, CT62, CTBS, CTCF, CTDNEP1, CTDP1, CTDSP2, CTH, CTHRC1, CTIF, CTLA4, CTNNA1, CTNNA2, CTNNB1, CTNNBIP1, CTNNBL1, CTNND1, CTNND2, CTNS,
CTPS1, CTR9, CTSA, CTSC, CTSD, CTSK, CTSL, CTSS, CTTNBP2NL, CTU1, CTU2, CTXN2, CUBN, CUEDC1, CUEDC2, CUL3, CUL4A, CUL4B, CUL5, CUL7, CUL9, CUTA, CUTC, CUX1, CWC15,
CWC22, CWC25, CWC27, CWF19L1, CWF19L2, CXADR, CXCL11, CXCL12, CXCL13, CXCL3, CXorf38, CXXC1, CYB561, CYB561A3, CYB561D1, CYB561D2, CYB5A, CYB5D1, CYB5R1, CYB5R4, CYB5R5, CYBC1, CYC1, CYCS, CYFIP1,
CYFIP2, CYLD, CYP11B1, CYP1A1, CYP1B1, CYP20A1, CYP26B1, CYP27C1, CYP2E1, CYP2R1, CYP2U1, CYP39A1, CYP4A11, CYP4F12, CYP4F8, CYP4V2, CYREN, CYRIB, CYSRT1, CYTH2, CYTH3, CZIB, D2HGDH, DAAM1, DAB1,
DAB2, DAB2IP, DACH1, DACH2, DACT1, DACT3, DAGLA, DAP, DAP3, DAPK1, DAPK2, DAPK3, DARS1, DAW1, DAXX, DAZAP1, DAZAP2, DBF4, DBI, DBNL, DBP, DBR1, DCAF1, DCAF11, DCAF12,
DCAF13, DCAF15, DCAF16, DCAF4, DCAF5, DCAF6, DCAF7, DCAF8, DCAKD, DCBLD1, DCBLD2, DCK, DCLK1, DCLRE1B, DCLRE1C, DCP1A, DCP1B, DCPH1, DCT, DCTN1, DCTN3, DCTN4, DCTN5, DCTN6, DCUN1D2,
DCUN1D3, DCUN1D4, DCUN1D5, DCXR, DDAH2, DDHD1, DDHD2, DDI2, DDIT3, DDIT4, DDOST, DDR1, DDR2, DDX1, DDX10, DDX17, DDX18, DDX19A, DDX19B, DDX20, DDX23, DDX25, DDX27, DDX31, DDX39A,
DDX39B, DDX3X, DDX41, DDX42, DDX47, DDX5, DDX51, DDX53, DDX54, DDX55, DDX56, DDX59, DDX6, DEAF1, DECR1, DEDD, DEDD2, DEF8, DELE1, DENND1A, DENND1B, DENND2B, DENND2C, DENND2D, DENND3,
DENND4B, DENND4C, DENND5A, DENND5B, DENND6A, DENND6B, DENR, DEPDC1, DEPDC1B, DEPDC7, DEPP1, DERL1, DERL2, DERPC, DESI1, DESI2, DET1, DEXI, DFFA, DGAT1, DGCR6L, DGCR8, DGKA, DGKB, DGKG,
DGKH, DGKI, DGKQ, DGKZ, DGLUCY, DGUOK, DHCR24, DHCR7, DHDDS, DHDH, DHODH, DHPS, DHRS1, DHRS12, DHRS13, DHRS4, DHTKD1, DHX15, DHX16, DHX29, DHX30, DHX32, DHX33, DHX35, DHX36,
DHX37, DHX40, DHX57, DHX58, DHX8, DHX9, DIABLO, DIAPH1, DIAPH2, DIAPH3, DICER1, DIDO1, DIP2B, DIPK2A, DIS3, DIS3L2, DISC1, DISP1, DISP2, DISP3, DIXDC1, DKC1, DKK1, DKKL1, DLAT,
DLC1, DLD, DLEU7, DLG1, DLG2, DLG4, DLG5, DLGAP4, DLL1, DLL4, DLST, DLX2, DLX4, DMAC1, DMAP1, DMGDH, DMPK, DMTF1, DMWD, DMXL2, DNAAF1, DNAAF10, DNAAF11, DNAAF19, DNAAF3,
DNAAF4, DNAAF5, DNAAF6, DNAAF8, DNAAF9, DNAH11, DNAH14, DNAH2, DNAH7, DNAI3, DNAJA1, DNAJA2, DNAJA4, DNAJB1, DNAJB11, DNAJB12, DNAJB14, DNAJB2, DNAJB4, DNAJB5, DNAJB6, DNAJB9, DNAJC1, DNAJC10, DNAJC11,
DNAJC13, DNAJC14, DNAJC17, DNAJC2, DNAJC24, DNAJC25, DNAJC25-GNG10, DNAJC27, DNAJC6, DNAJC7, DNAJC8, DNAJC9, DNAL4, DNER, DNLZ, DNM1, DNM1L, DNM2, DNMT3A, DNPEP, DNPH1, DNTTIP1, DNTTIP2, DOC2A, DOCK10,
DOCK2, DOCK7, DOCK9, DOHH, DOK1, DOK6, DOLK, DOP1A, DORIP1, DOT1L, DPAGT1, DPCD, DPF1, DPF2, DPF3, DPH1, DPH3, DPH5, DPH7, DPM1, DPM2, DPM3, DPP3, DPP6, DPP7,
DPP9, DPPA4, DPY19L1, DPY19L3, DPY19L4, DPY30, DPYD, DPYSL3, DR1, DRAP1, DRC11, DRC3, DRC4, DRC8, DRC9, DRD2, DRD3, DRG1, DRG2, DRGX, DROSHA, DSC2, DSCAML1, DSCC1, DSG1,
DSG2, DSG3, DSG4, DST, DSTN, DSTYK, DTD1, DTD2, DTNA, DTNB, DTWD1, DTWD2, DTX3, DTX4, DTYMK, DUS1L, DUS2, DUS3L, DUS4L, DUSP12, DUSP14, DUSP15, DUSP18, DUSP19, DUSP22,
DUSP3, DUSP4, DUSP5, DUSP7, DUSP8, DUT, DVL1, DVL2, DXO, DYNC1I1, DYNC1LI1, DYNC1LI2, DYNC2H1, DYNC2I1, DYNC2I2, DYNC2LI1, DYNLL1, DYNLL2, DYNLRB2, DYNLT2, DYNLT2B, DYNLT3, DYNLT5, DYRK1A, DYRK3,
DYSF, DZIP3, E2F1, E2F3, E2F5, E2F6, E2F7, E2F8, E4F1, EAF1, EAF2, EAPP, EARS2, EBAG9, EBF3, EBF4, EBI3, EBLN1, EBNA1BP2, EBPL, ECD, ECE2, ECHDC1, ECHDC2, ECI2,
ECSIT, EDA, EDARADD, EDC3, EDC4, EDF1, EDNRB, EDRF1, EEA1, EED, EEF1A1, EEF1AKMT2, EEF1AKMT3, EEF1AKMT4, EEF1AKMT4-ECE2, EEF1D, EEF2, EEF2K, EEFSEC, EEIG2, EFCAB11, EFCAB13, EFCAB14, EFCAB6, EFCAB7,
EFHB, EFHC1, EFHD1, EFHD2, EFL1, EFNA3, EFNA5, EFNB2, EFR3B, EFTUD2, EGLN2, EGLN3, EGR1, EHBP1, EHD1, EHD2, EHD3, EHHADH, EHMT1, EHMT2, EID2B, EIF1, EIF1AD, EIF1B, EIF2A,
EIF2AK1, EIF2AK2, EIF2AK3, EIF2AK4, EIF2B1, EIF2B3, EIF2B5, EIF2D, EIF2S2, EIF2S3, EIF3A, EIF3B, EIF3D, EIF3E, EIF3F, EIF3H, EIF3L, EIF3M, EIF4A1, EIF4A3, EIF4B, EIF4E2, EIF4E3, EIF4EBP1, EIF4EBP3,
EIF4ENIF1, EIF4G1, EIF4G2, EIF4G3, EIF5, EIF5A, EIF5A2, EIF5B, EIF6, EIPR1, ELAC1, ELAC2, ELAPOR2, ELAVL1, ELAVL2, ELAVL3, ELF1, ELF2, ELF3, ELK3, ELK4, ELL, ELL2, ELMO1, ELMO2,
ELMOD2, ELOA, ELOA2, ELOB, ELOF1, ELOVL2, ELOVL4, ELP1, ELP2, ELP4, ELP5, ELP6, ELSPBP1, EMB, EMC1, EMC10, EMC3, EMC4, EMC7, EMC8, EMD, EME1, EME2, EMG1, EMID1,
EMILIN2, EML1, EML2, EML3, EML6, EMX1, EMX2, EN2, ENAH, ENC1, ENDOD1, ENDOG, ENDOV, ENKUR, ENO1, ENOSF1, ENOX2, ENPP1, ENPP2, ENPP3, ENPP4, ENPP5, ENSA, ENTPD1, ENTPD5,
ENTPD7, ENTPD8, ENTR1, ENTREP3, ENY2, EOLA1, EP300, EP400P1, EPB41L1, EPB41L2, EPB41L4B, EPB41L5, EPC1, EPC2, EPCIP, EPG5, EPHA2, EPHA4, EPHA5, EPHA7, EPHB3, EPHB4, EPHX1, EPM2A, EPN1,
EPN3, EPOR, EPS8, EPS8L1, ERAP1, ERBB2, ERBB3, ERBIN, ERC1, ERC2, ERCC1, ERCC2, ERCC3, ERCC4, ERCC6, ERCC6L, ERCC6L2, ERG28, ERGIC1, ERGIC3, ERH, ERI1, ERI2, ERI3, ERICH3,
ERICH6, ERLEC1, ERLIN1, ERLIN2, ERMAP, ERMARD, ERMN, ERN1, ERO1B, ERP29, ERP44, ERRFI1, ERVK3-1, ESCO1, ESD, ESF1, ESPL1, ESR2, ESRP2, ESRRG, ESYT2, ETAA1, ETF1, ETFA, ETFDH,
ETHE1, ETNK1, ETNK2, ETS1, ETS2, ETV4, ETV5, EVA1A, EVA1C, EVC2, EVI5, EVI5L, EVL, EWSR1, EXD1, EXD3, EXO1, EXO5, EXOC1, EXOC2, EXOC3, EXOC4, EXOC8, EXOG, EXOSC3,
EXOSC4, EXOSC5, EXOSC6, EXOSC8, EXOSC9, EXT2, EYA1, EYA4, EZH1, EZH2, F11R, F13A1, F13B, F3, FAABTP, FAAP100, FAAP20, FAAP24, FABP3, FADD, FADS1, FADS2, FAF1, FAF2, FAH,
FAHD1, FAHD2A, FAIM2, FAM107B, FAM110A, FAM110B, FAM111B, FAM114A2, FAM117A, FAM120A, FAM120AOS, FAM120B, FAM124A, FAM131A, FAM131B, FAM131C, FAM133B, FAM135A, FAM135B, FAM13A, FAM13B, FAM149B1, FAM151B, FAM161A, FAM161B,
FAM168A, FAM169A, FAM174B, FAM174C, FAM181B, FAM184A, FAM185A, FAM187A, FAM193A, FAM193B, FAM199X, FAM204A, FAM20B, FAM20C, FAM218A, FAM219B, FAM220A, FAM221B, FAM222A, FAM222B, FAM227A, FAM227B, FAM228B, FAM229B, FAM237A,
FAM24B, FAM32A, FAM3B, FAM3C, FAM43A, FAM53C, FAM76A, FAM81A, FAM86C1P, FAM8A1, FAN1, FANCA, FANCB, FANCC, FANCD2, FANCE, FANCG, FANCI, FANCL, FANCM, FANK1, FAR1, FARP1, FARS2, FARSA,
FASTK, FASTKD2, FASTKD3, FASTKD4, FASTKD5, FAT1, FAT3, FAXC, FBF1, FBH1, FBL, FBLL1, FBLN7, FBN2, FBXL12, FBXL14, FBXL15, FBXL16, FBXL18, FBXL19, FBXL2, FBXL20, FBXL3, FBXL5, FBXL6,
FBXO10, FBXO15, FBXO16, FBXO21, FBXO22, FBXO24, FBXO25, FBXO28, FBXO31, FBXO32, FBXO33, FBXO34, FBXO38, FBXO46, FBXO48, FBXO5, FBXO7, FBXO8, FBXO9, FBXW11, FBXW2, FBXW4, FBXW5, FBXW7, FBXW8,
FCF1, FCGR2A, FCGRT, FCHO2, FCHSD2, FCMR, FCRL4, FCRL5, FCRLA, FCRLB, FCSK, FDFT1, FDPS, FDX2, FDXR, FECH, FEM1A, FEM1B, FEM1C, FEN1, FER, FERMT2, FERRY3, FEZ2, FGD3,
FGD4, FGF1, FGF13, FGF18, FGF9, FGFR3, FGFR4, FGFRL1, FGGY, FHAD1, FHIP1A, FHIT, FHL1, FHL3, FICD, FIG4, FIGN, FILIP1, FILIP1L, FIP1L1, FIS1, FITM1, FITM2, FJX1, FKBP10,
FKBP14, FKBP15, FKBP2, FKBP3, FKBP4, FKBP5, FKBP7, FKBP8, FKBPL, FKRP, FKTN, FLAD1, FLCN, FLNA, FLNB, FLOT1, FLRT3, FLT3, FLT3LG, FLVCR1, FLVCR2, FLYWCH1, FLYWCH2, FMC1, FMN2,
FMNL1, FMNL2, FMNL3, FMO4, FNBP1, FNBP4, FNDC10, FNDC11, FNDC3A, FNDC4, FNIP1, FNIP2, FNTA, FNTB, FOCAD, FOS, FOSB, FOSL1, FOXA3, FOXD1, FOXD3, FOXF1, FOXJ1, FOXJ3, FOXK2,
FOXM1, FOXN2, FOXN3, FOXO6, FOXP1, FOXP2, FOXP4, FOXRED1, FOXRED2, FPGS, FPGT, FRA10AC1, FRAS1, FRAT1, FRAT2, FREM1, FRG1, FRMD3, FRMD4B, FRMD5, FRMD6, FRMD7, FRMD8, FRRS1, FRRS1L,
FRS2, FRS3, FRY, FRYL, FSAF1, FSD1L, FSD2, FSTL3, FTCDNL1, FTH1, FTO, FTSJ3, FUBP1, FUBP3, FUCA2, FUNDC2, FUT4, FUT8, FUZ, FXN, FXR1, FXYD6, FYB2, FYCO1, FYN,
FYRD1, FZD1, FZD4, FZD6, G2E3, G3BP1, G6PC3, G6PD, GAA, GAB1, GABARAP, GABPA, GABPB1, GABPB2, GABRA1, GABRB3, GAD2, GADD45A, GADD45B, GAK, GALC, GALE, GALK1, GALK2, GALM,
GALNS, GALNT1, GALNT10, GALNT11, GALNT12, GALNT14, GALNT18, GALNT2, GALNT8, GALNT9, GALNTL6, GALT, GAMT, GAN, GANAB, GANC, GAPDH, GAPVD1, GARIN5A, GARNL3, GARS1, GART, GAS2, GAS2L1, GAS6,
GAS7, GATA2, GATAD1, GATAD2A, GATAD2B, GATC, GATM, GBA1, GBP4, GBP5, GCA, GCAT, GCC1, GCC2, GCFC2, GCH1, GCLM, GCN1, GCNT1, GCSH, GDAP1, GDAP1L1, GDF11, GDF15, GDF5,
GDI1, GDI2, GDPGP1, GEM, GEMIN2, GEMIN4, GEMIN5, GEMIN6, GEMIN7, GEMIN8, GEN1, GET1, GET4, GFAP, GFER, GFI1B, GFM1, GFM2, GFPT1, GFPT2, GFRA1, GFUS, GGA1, GGA2, GGA3,
GGACT, GGH, GGPS1, GGT7, GHDC, GHITM, GHR, GHRHR, GID4, GID8, GIGYF2, GIN1, GINM1, GINS1, GINS2, GINS3, GIPC2, GIT1, GIT2, GJC1, GK5, GLB1, GLB1L, GLB1L2, GLCCI1,
GLCE, GLE1, GLG1, GLI4, GLIPR1L2, GLIPR2, GLMP, GLOD4, GLOD5, GLRA1, GLRA2, GLRB, GLRX3, GLRX5, GLT8D1, GLT8D2, GLUD1, GLUL, GLYCTK, GMCL1, GMDS, GMEB2, GMFB, GMFG, GMNN,
GMPPA, GMPR, GMPS, GNA11, GNA13, GNAI1, GNAI2, GNAI3, GNAO1, GNAQ, GNAS, GNAT2, GNAZ, GNB1, GNB1L, GNB2, GNB4, GNB5, GNE, GNL1, GNL3, GNL3L, GNLY, GNPAT, GNPDA1,
GNPDA2, GNPNAT1, GNPTAB, GNPTG, GNS, GOLGA1, GOLGA2, GOLGA3, GOLGA4, GOLGA5, GOLGA7, GOLGA7B, GOLGA8A, GOLGA8B, GOLIM4, GOLM1, GOLM2, GOLPH3, GOLPH3L, GON4L, GOPC, GORASP1, GORASP2, GOSR1, GOSR2,
GOT1, GOT2, GPALPP1, GPAM, GPANK1, GPAT4, GPATCH1, GPATCH2, GPATCH8, GPBP1, GPBP1L1, GPC5, GPC6, GPCPD1, GPD1L, GPD2, GPHB5, GPHN, GPHRA, GPI, GPN3, GPNMB, GPR108, GPR137, GPR137B,
GPR137C, GPR141, GPR149, GPR153, GPR155, GPR158, GPR161, GPR183, GPR19, GPR37, GPR39, GPR6, GPR78, GPR85, GPR88, GPRASP3, GPRC5B, GPRC5C, GPRIN1, GPRIN3, GPS2, GPSM1, GPSM3, GPT2, GPX1
